# NCOA2 human tf ARCHS4 coexpression

Organism: Homo sapiens
Source: Enrichr library ARCHS4 TFs Coexp
Set type: genes whose expression correlates most with the named gene across public RNA-seq samples
Resource: http://amp.pharm.mssm.edu/archs4

Genes (299):
ABHD2, AC013264.1, ACAP2, ADAR, ADD3, ADGRE3, AFF1, AGFG1, AGO4, AGTPBP1, AHCTF1, AHNAK, AKAP13, AKNA, ANKRD13A, ANKRD44, AP000769.1, APAF1, APOL6, AQP9, AR, ARAP2, ARFGEF1, ARFGEF2, ARHGAP26,
ARHGEF12, ASH1L, ASXL2, ATG2B, ATM, ATP11A, ATP11B, ATP8A1, ATXN1L, ATXN7, BACH1, BAZ2A, BIRC6, BRAF, CAB39, CDK12, CDK13, CDKN1B, CEP350, CFLAR, CHD8, CHST15, CLEC7A, CNOT1, CR1,
CREBBP, CRYBG1, CSF2RB, CTB-133G6.1, CTD-2207O23.3, CTSS, CYLD, CYTH1, DDX17, DDX6, DDX60L, DENND11, DENND3, DENND4C, DICER1, DIDO1, DIP2B, DMXL1, DMXL2, DNAH1, DNAJC13, DOCK11, DOCK2, DOCK8, DOP1B,
DPYD, DYRK1A, E2F3P1, EFCAB14, EFR3A, ELK4, EP300, EPB41, ERBIN, EVI2B, FAM13B, FAM53B, FGL2, FRY, FRYL, FYB1, GAB2, GCA, GLT1D1, GNA13, GOLGA5P1, GPBP1L1, GVINP1, HAPSTR1, HECA,
HECTD1, HECTD4, HELZ, HERC1, HIPK1, HIVEP2, HTT, HUWE1, IGF2R, IL17RA, IL6R, INPP4A, IQGAP1, IQSEC1, ITPR2, ITSN2, JAK1, JAK2, JMJD1C, KAT2B, KAT6A, KDM2A, KDM3B, KDM7A, KLF13,
KMT2C, KMT2D, LCP1, LMTK2, LNPEP, LPGAT1, LPIN2, LRBA, LRRC37A15P, LRRK2, LYN, LYST, MACF1, MAML3, MAP3K1, MAP3K2, MAP3K5, MARCHF8, MARCKSL1P1, MARF1, MARK2, MBNL1, MBNL3, MBOAT1, MCL1,
MCTP2, MED12, MED13, MED13L, MEGF9, MGAM, MKRN1, MNDA, MPEG1, MSL1, MTMR3, MXD1, MYCBP2, N4BP1, NCF2, NCOA4, NFAT5, NIBAN1, NIPBL, NLRC4, NOTCH2, NR2C2, NSD1, NUFIP2, NUMA1,
OGFRL1, OGT, OSBPL8, P2RY13, PARP14, PARP8, PCF11, PCGF5, PCNX1, PHF3, PICALM, PIK3R1, PIKFYVE, PLXNC1, PREX1, PTBP3, PTPRC, PTPRJ, RAB5B, RALGAPA1, RALGAPA2, RALGAPB, RANBP2, RASSF2, RASSF3,
RBBP8P1, RBL2, RBM33, RCOR1, RERE, RESF1, RICTOR, RIPOR2, RNF11, RNF149, RNF169, RNF213, RNF38, RP11-163O19.8, RPRD2, SCAF8, SEC16A, SEMA4D, SETD1B, SETX, SIK3, SIPA1L3, SIRPB1, SLC12A6, SMAD4,
SMAP2, SMARCA2, SMCHD1, SMCR8, SMG1, SMG1P1, SNRK, SNX18, SORL1, SOS2, SP1, SP3, SPATA20P1, SPG11, SPON2, SPOPL, SRRM2, SSH2, STK4, STRN, STXBP5, SYNE1, SYNE2, TAB3, TAOK1,
TCF20, TCP11L2, TEP1, TET2, TET3, TLR1, TLR4, TLR6, TLR8, TMEM154, TNFRSF10C, TNKS2, TRANK1, TRAPPC10, TRIB1, TRIP12, TRRAP, TUT7, TXNIP, UBR2, UBR4, UBR5, UHMK1, USP15, USP24,
USP32, USP34, UTRN, VCPIP1, VNN2, VPS13A, VPS13B, VPS13C, VPS13D, VPS8, VWA8, WDFY3, WDR26, WIPF1, WNK1, XPO6, XRN1, ZBED6, ZC3H11A, ZCCHC2, ZNF217, ZNF407, ZNF592, ZZEF1
